CREBZF (Homo sapiens): relations recorded in MSigDB transcription factor motif sets

CREBZF has its expression controlled by AHR; ATF3; DDIT3; ELF2; ELK1; IL10; IRF1; IRF8; MAX; MEIS1; MYC; NFE2L1; PAX4; PITX2; POU2F1; POU3F1; STAT1; STAT2; STAT4; STAT6; TCF3; TGIF1; TP53; ZBTB14; ZEB1.